# decreased poly(A)+ mRNA export from nucleus

Organism: Schizosaccharomyces pombe
Source: PomBase single-locus phenotype annotations

A transport phenotype observed in the vegetative growth phase of the life cycle in which the export of polyadenylated mRNA from the nucleus is decreased. Export of all polyadenylated mRNAs or a specific mRNA may be affected.

Genes whose perturbation gives this phenotype (8):
- atf1 (Atf-CREB family transcription factor Atf1): atf1delta (deletion, microscopy) PMID:15840944
- mog1 (Ran GTPase-binding protein Mog1): mog1-3 (amino_acid_mutation, Not assayed or wild type, microscopy) PMID:17651922; mog1-1 (amino_acid_mutation, Not assayed or wild type, microscopy) PMID:17651922; mog1-6 (amino_acid_mutation, Not assayed or wild type, microscopy) PMID:17651922; 3 more
- hsp16 (heat shock protein Hsp16): hsp16delta (deletion, microscopy) PMID:15840944
- sty1 (mitogen-activated protein kinase Sty1): sty1delta (deletion, microscopy) PMID:15840944
- prp1 (U4/U6-U5 snRNP complex subunit Prp1): prp1-4 (amino_acid_mutation, Not assayed or wild type, microscopy) PMID:9003295
- npp106 (nucleoporin Npp106): npp106delta (deletion, microscopy) PMID:9372936
- rae1 (nucleoporin Rae1): rae1-1 (amino_acid_mutation, Not assayed or wild type, microscopy) PMID:7706287
- dsk1 (SR protein-specific kinase Dsk1): dsk1delta (deletion, microscopy) PMID:22683458

Identifier: FYPO:0002522
Synonyms: decreased poly(A)+ mRNA export from nucleus during vegetative growth; decreased polyadenylated mRNA export from nucleus; reduced poly(A)+ mRNA export from nucleus
Parent terms: is a abnormal poly(A)+ mRNA export from nucleus; is a decreased nuclear export
